Organism: Sus scrofa
Source: Gene Ontology annotations
Aspect: biological process
Evidence codes: IEA electronic annotation

Genes annotated directly (2):
- INHBE (inhibin subunit beta E): involved in, IEA
- POU4F2 (POU class 4 homeobox 2): involved in, IEA

GO term: negative regulation of adipose tissue development
Any process that stops, prevents or reduces the frequency, rate or extent of adipose tissue development.
Identifier: GO:1904178
Synonyms: down regulation of adipose tissue development; down-regulation of adipose tissue development; downregulation of adipose tissue development
Parent terms: is a negative regulation of developmental process; is a negative regulation of multicellular organismal process; is a regulation of adipose tissue development
Regulates: negatively regulates adipose tissue development
